Organism: Rattus norvegicus
Source: Rat Genome Database disease ontology annotations
Evidence codes: ISO sequence orthology

Genes annotated directly (1):
- Tox3 (TOX high mobility group box family member 3): ISO PMID:30924295

Disease: Cleft Lip with or without Cleft Palate, Nonsyndromic, 7
Identifier: DOID:9003854
Parent terms: is a cleft palate; is a cleft lip
